Organism: Mus musculus
Source: Gene Ontology annotations
Aspect: biological process
Evidence codes: IBA biological aspect of ancestor

Genes annotated directly (2):
- Exosc10 (exosome component 10): involved in, IBA
- Zcchc7 (zinc finger, CCHC domain containing 7): involved in, IBA

GO term: nuclear polyadenylation-dependent snRNA catabolic process
The chemical reactions and pathways occurring in the nucleus and resulting in the breakdown of a small nuclear RNA (snRNA) molecule, initiated by the enzymatic addition of a sequence of adenylyl residues (polyadenylation) at the 3' end the target snRNA.
Identifier: GO:0071037
Parent terms: is a snRNA catabolic process; is a nuclear RNA surveillance
